Organism: Rattus norvegicus
Source: Rat Genome Database disease ontology annotations
Evidence codes: ISO sequence orthology

Genes annotated directly (1):
- F13a1: ISO from CTD; ISO from OMIM; ISO from ClinVar PMID:11057856; 2 more

Disease: Factor XIII, A Subunit, Deficiency Of
An autosomal recessive hematologic disorder characterized by increased bleeding and poor wound healing.
Identifier: DOID:9005854
Synonyms: F13A1-RELATED DISORDER; FACTOR XIII SUBUNIT A DEFICIENCY
Parent terms: is a factor XIII deficiency
